Organism: Mus musculus
Source: TFLink, small- and large-scale evidence

Targets (1):
Cdx2

Transcription factor: Pnn (pinin)
